# regulation of body fluid levels

Organism: Homo sapiens
Source: Harmonizome dataset GO Biological Process Annotations 2015
Set type: biological process

Any process that modulates the levels of body fluids. (Gene Ontology, GO_0050878)

Genes (596):
STAT5A, IRAG1, ANGPT4, TIMP1, DGKB, MYO5B, P2RY1, PLEK, RAB5A, PRKACA, ADCY2, GUCA2B, DOCK9, F13A1, RAC2, HBD, FGA, NRAS, ATP7B, ANXA7, ZFPM1, PRKACG, FLI1, STAT5B, LAT,
TTN, ADRA2B, IFNA8, SLC8A3, PABPC4, CDO1, HMG20B, DGKE, KIF3C, PRKCH, ERBB4, ATP1B2, PECAM1, KRAS, TGFB1, HPS6, ACTN4, RAF1, KIF22, SCT, GUCY1B1, GATA2, IFNA2, LACRT, P2RY12,
GRB7, CAV1, PRKCE, PIK3R1, VAV2, KIF23, PLG, BCAR1, DOCK8, F13B, RAB27A, KCNMB3, KIF9, TRPC1, GNAQ, PDE5A, BPIFA1, GAS6, F2RL1, CD244, HNF4A, DAGLA, CD177, PDE1B, TP63,
SERPINC1, CSN3, XDH, DGKK, DGKZ, CYP11B2, GATA4, CAPZA1, SIRPA, SERPINE1, CPB2, ABCC4, UTS2R, HPS5, CD47, SCNN1G, EDN1, INPP5D, PRKAR1B, ALOX12, MAFG, SRC, ACTB, HDAC1, VCL,
SLC8A1, PIK3R6, PFN1, SCNN1A, ADCY5, CALU, F2RL2, PIK3CB, GNB1, GGCX, TFPI, ATP2B2, CLU, HSPA5, ANO6, DOCK1, PTPN6, SLC3A2, KCNMB4, SLC16A1, PROC, PRKCD, GATA1, MYB, FOXB1,
VAMP8, KIF5A, TBXA2R, ITGA10, PTPN1, SELE, CD9, UPRT, F10, WDR1, CCND1, CARMIL1, GNAI1, KLC2, PDGFB, KIF11, NOS3, HRG, HDAC2, SERPING1, SLC22A2, ADRA2C, DGKG, APBB1IP, KCNMB2,
AQP2, VEGFB, CAPZA2, IFNA14, JAML, ATP2A1, FGF10, SLC7A10, FLG, IGF1, EGF, CENPE, PLCG1, APRT, CDK5, GRB14, CAD, GUCY1A2, JAK2, ITGB1, UCN, ORAI1, KIF15, ENPP4, TRPC3,
CSN2, MAFF, CAP1, STX4, NCOA1, TGFB2, AKAP10, KIF4B, RAP1A, HPS4, TRPC6, RCOR1, CYP4F11, VEGFC, CELSR2, IFNA7, AQP4, TSC22D3, SERPINF2, PTGER3, ADCY3, CD36, STATH, LEFTY2, PDE2A,
KNG1, JHY, GUCA1B, C1QBP, KDM1A, SYK, LCK, ABCA12, KRT16, FGB, KLKB1, SELPLG, ANGPT1, APOA1, F11, CDH1, SERPINB2, PROS1, AQP3, F3, SELP, SLC7A7, PRKAR2B, RHOB, CD59,
ZNF385A, KCNMA1, GNG2, RAPGEF4, GP5, CD58, PDE10A, ITGB2, PF4, PDE1A, ATP2A2, PRKG1, DRD2, SIN3A, RAB11FIP2, THBS1, COPA, GAK, MAPK3, ITGAV, IFNA10, IFNA21, DGKH, CRK, PTPRJ,
SLC7A11, IGF2, CXADR, BLOC1S6, MAPK14, PTK2, ADCY9, PPIL2, KIF18A, APLNR, SLC8A2, IRF2, VAV1, ITGA6, SHH, PDE9A, PLAUR, TUBA4A, SERPINA10, MAFK, BSG, SERPINE2, ALDOA, PRKAR2A, PIK3R5,
KIF4A, SLC4A5, ITGAM, VAMP3, HRNR, ITPK1, CYP26B1, SRF, CLDN4, F2RL3, ATP2A3, NPPB, APP, KLC1, MMRN1, PRKAR1A, ADCY7, NFE2, RAP1B, SELL, ZFPM2, DGKA, CREB1, GNA14, MFN2,
GNAI3, ADRB1, OLR1, AGR2, INPP5K, F7, ITPR2, CHRM3, HEG1, ADCY6, KIFAP3, FYN, KCNN4, FN1, SCUBE1, PDSS2, VEGFA, CD2, PLAU, TLN1, AQP5, GNA12, SLC16A3, PPIA, ADCY1,
NPR1, GNA11, DOCK6, HK2, PRKCG, SLC6A3, CABLES1, RAD51B, ALOXE3, SLC29A1, RAPGEF3, ITGA1, USF2, PTPN11, PTGIR, ITGA4, LNPK, SHC1, CAPZB, EHD1, CFL1, PRLR, ITGAL, DGKQ, FCER1G,
FGR, FLG2, MMP1, L1CAM, CHRM1, APLN, COL1A1, GATA6, ITGA3, GP1BB, SLC16A8, SH2B2, ANXA5, GUCY1A1, CHUK, DHODH, CEACAM8, HPS1, ITGA5, MPL, PLA2G4A, EPHB2, RASGRP1, WAS, DOCK11,
IRF1, TREM1, ATP2B3, F5, PIK3CA, PPBP, PRKCQ, HAS2, TP53, CD63, GNAT3, STIM1, HBG1, F8, F9, ITPR3, ATP1B1, HIF1A, ESAM, SOD1, KIF2B, VEGFD, HYAL2, SFN, YES1,
F11R, FLNA, ENTPD1, ANGPT2, SERPIND1, ITGA2, CD48, PRTN3, KIF2A, NEURL1, SOS1, PDE3B, KIF3B, STXBP3, RAB11A, SRGN, GATA3, DGKI, LRP8, VAV3, PRKACB, EHD2, HBG2, NOS1, CD44,
HBB, JMJD1C, GP1BA, KIF26A, DAGLB, BRPF3, VIP, A2M, PRL, CD84, SLC22A4, GNAI2, CEACAM6, CEACAM1, PDGFA, HRAS, HGF, WFS1, ATP2B4, GPAT4, MERTK, DTNBP1, PRKG2, ITGAX, ITPR1,
RAC1, RASGRP2, SH2B1, KIFC1, RBSN, GRB2, AVPR2, PDE11A, VAMP2, ARRB2, LYST, EFEMP2, GBA1, OXTR, PRKCA, ITGA2B, ARRB1, KIF3A, GATA5, LMAN1, SCG3, CBX5, CSK, TP73, SLC7A8,
PRKCZ, KRT1, PPAT, CYP4F2, AVP, TFAP2B, CFD, GP9, YWHAZ, SPARC, DDR1, ATP2B1, CYP4F12, KIF2C, KDF1, HABP4, VKORC1, BTC, GLG1, SH2B3, ADCY4, KCNMB1, DOK2, FGG, COL1A2,
ACTN1, ALB, RHOA, APOB, SLC7A6, SIRPG, ITGB3, MAPK1, GNA13, SERPINA1, TGFB3, AP3B1, RHOG, SLC7A9, GNA15, PRCP, THPO, C4BPB, SLC7A5, TMEM79, CLDN1, VDR, ABL1, ADCY8, PLCG2,
AKAP1, PDE3A, PAPSS2, PROCR, AKT1, IFNA4, EHD3, PRKCB, PHF21A, P2RX1, IFNA16, MPIG6B, IFNA6, ANXA2, TFPI2, IFNA5, ATP1B3, LAMP2, MED1, UMPS, CDC42, JAM2, PIK3R2, WEE1, NBEAL2,
NOS2, TMSB4X, TF, JAM3, AQP1, THBD, SCNN1B, EIF2AK3, HBE1, IFNA17, TEK, ATP7A, PDPK1, MGLL, VWF, AK3, IFNB1, F12, LCP2, PIK3CG, NPR3, PLAT, RACGAP1, DGKD, MAG,
OXT, ADRA2A, ADORA2A, LYN, ACTN2, F2R, TRPC7, PROZ, PSAP, ALOX12B, EDNRB, RAD51C, CYP4A11, GP6, SERPINA5, GHRHR, F2, GPI, CDK2, UTS2, VPS45

Link: http://amigo.geneontology.org/amigo/term/GO:0050878
